# response to gamma radiation

Organism: Sus scrofa
Source: Gene Ontology annotations
Aspect: biological process
Evidence codes: IEA electronic annotation; ISS sequence or structural similarity

Any process that results in a change in state or activity of a cell or an organism (in terms of movement, secretion, enzyme production, gene expression, etc.) as a result of a gamma radiation stimulus. Gamma radiation is a form of electromagnetic radiation (EMR) or light emission of a specific frequency produced from sub-atomic particle interaction, such as electron-positron annihilation and radioactive decay. Gamma rays are generally characterized as EMR having the highest frequency and energy, and also the shortest wavelength, within the electromagnetic radiation spectrum.

Genes annotated directly (4):
- DCUN1D3 (defective in cullin neddylation 1 domain containing 3): involved in, IEA
- FANCD2 (FA complementation group D2): involved in, IEA
- MEN1 (menin 1): involved in, IEA
- PRKAA1 (protein kinase AMP-activated catalytic subunit alpha 1): involved in, IEA; ISS

Further genes annotated to more specific terms (13):
- ATR (ATR serine/threonine kinase)
- MAP3K20 (mitogen-activated protein kinase kinase kinase 20)
- ATM (ATM serine/threonine kinase)
- YAP1 (Yes1 associated transcriptional regulator)
- HSF1 (heat shock transcription factor 1)
- RPL26 (ribosomal protein L26)
- TMEM109 (transmembrane protein 109)
- XRCC6 (X-ray repair cross complementing 6)
- TSPYL5 (TSPY like 5)
- XRCC5 (X-ray repair cross complementing 5)
- EGR1 (early growth response 1)
- MDM2 (MDM2 proto-oncogene)
- WRN (WRN RecQ like helicase)

Identifier: GO:0010332
Parent terms: is a response to ionizing radiation
Child terms with annotated genes: cellular response to gamma radiation (13)
